# wing disc anterior compartment

Organism: Drosophila melanogaster
Source: FlyBase phenotype annotations (phenotypic class, or the anatomical structure affected)

The anterior compartment of the wing disc.

Genes whose perturbation gives this phenotype (4):
- ci (cubitus interruptus): ci<U> PMID:10102270
- ds (dachsous): ds<38k> PMID:15175250
- hh (hedgehog): hh<ts2> PMID:10619433
- ptc (patched): ptc<G20> PMID:9102309; ptc<16> PMID:9102309

Identifier: FBbt:00008111
Parent terms: is a dorsal thoracic disc anterior compartment; part of wing disc
